# protein tyrosine kinase inhibitor activity

Organism: Rattus norvegicus
Source: Gene Ontology annotations
Aspect: molecular function
Evidence codes: IBA biological aspect of ancestor; IEA electronic annotation; ISO sequence orthology; ISS sequence or structural similarity

Stops, prevents or reduces the activity of a protein tyrosine kinase.

Genes annotated directly (3):
- Ibtk (inhibitor of Bruton tyrosine kinase): enables, IBA; IEA; ISO
- Ptprc (protein tyrosine phosphatase, receptor type, C): enables, IEA; ISO
- Rack1 (receptor for activated C kinase 1): enables, ISS; ISO

Genes annotated directly: enables, ISO (4):
- Dusp22 (dual specificity phosphatase 22)
- Lilrb4 (leukocyte immunoglobulin like receptor B4)
- Cep43 (centrosomal protein 43)
- Cav1 (caveolin 1)

Further genes annotated to more specific terms (4):
Ahsg, Dusp3, Hyal2, Ptprb

Identifier: GO:0030292
Parent terms: is a protein kinase inhibitor activity
Child terms with annotated genes: transmembrane receptor protein tyrosine kinase inhibitor activity (2); receptor signaling protein tyrosine kinase inhibitor activity (3)
